# vitamin K metabolic process

Organism: Drosophila melanogaster
Source: Gene Ontology annotations
Aspect: biological process
Evidence codes: IBA biological aspect of ancestor; IEA electronic annotation; ISS sequence or structural similarity

The chemical reactions and pathways involving any of the forms of vitamin K, quinone-derived vitamins which are involved in the synthesis of blood-clotting factors in mammals. Vitamin K substances share a methylated naphthoquinone ring structure and vary in the aliphatic side chains attached to the molecule.

Genes annotated directly (2):
- GC (gamma-glutamyl carboxylase): involved in, IBA
- Vkor (Vitamin-K epoxide reductase): involved in, IEA; ISS; IBA

Further genes annotated to more specific terms (1):
heix

Identifier: GO:0042373
Synonyms: vitamin K metabolism
Parent terms: is a ketone metabolic process
Child terms with annotated genes: vitamin K biosynthetic process (1)
